# PMC10572085__F2

Organism: Homo sapiens
Source: Harmonizome dataset PFOCR Pathway Figure Associations 2024
Set type: pathway
Association: protein-pathway associations extracted from figures in published literature
Measurement: association by literature curation

Signaling pathways of the CD44 intracellular domain (CD44-ICD) under hypoxia (Pathway Figure Optical Character Recognition, )

Genes (8):
- CCND1 (cyclin D1)
- CD44 (CD44 molecule (IN blood group))
- ECD (ecdysoneless cell cycle regulator)
- NANOG (Nanog homeobox)
- PDK1 (pyruvate dehydrogenase kinase 1)
- PFKFB4 (6-phosphofructo-2-kinase/fructose-2,6-biphosphatase 4)
- RUNX2 (RUNX family transcription factor 2)
- SOX2 (SRY-box transcription factor 2)

Study: PMC10572085
Link: https://pfocr.wikipathways.org/figures/PMC10572085__F2.html
